Organism: Mus musculus (genes given as human orthologs)
Source: Harmonizome dataset MPO Gene-Phenotype Associations
Set type: phenotype
Association: gene-phenotype associations from phenotyping studies of knockout mice
Measurement: association by various assays depending on phenotype

Genes (13):
CBX2, HOXA10, HOXA5, HOXB7, HOXB8, HOXC4, HOXC8, KAT2A, KMT2A, RPL38, SSBP3, TSHZ1, ZBTB16

Gene list: abnormal sternebra number
deviation from the average number of the segments of the primordial sternum of the embryo; these segments fuse to form the body of the adult vertebrate sternum (Mammalian Phenotype Ontology, MP_0012282)
Link: http://www.informatics.jax.org/searches/Phat.cgi?id=MP:0012282
